GO term: membrane raft localization
Species: Mus musculus
Database: Gene Ontology annotations
Description: Any process in which membrane rafts are transported to, or maintained in, a specific location. Membrane rafts are small (10-200 nm), heterogeneous, highly dynamic, sterol- and sphingolipid-enriched membrane domains that compartmentalize cellular processes.
Identifier: GO:0051665
Synonyms: establishment and maintenance of membrane raft localization; lipid raft localization; membrane raft localisation
Parent terms: is a localization within membrane
Child terms with annotated genes: membrane raft distribution (5); plasma membrane raft localization (1)
Aspect: biological process
Evidence codes: IDA direct assay; IEA electronic annotation; ISO sequence orthology

Genes annotated directly (1):
- Rala (Ras like proto-oncogene A): involved in, IDA PMID:20005108; IEA; ISO

Further genes annotated to more specific terms (5):
Yjefn3 Lat Naxe Dock2 Ptprc
